# MP_ABNORMAL_I_BAND_MORPHOLOGY

Organism: Mus musculus
Source: MSigDB 2026.2.Mm, Mammalian Phenotype Ontology

any structural anomaly of the light band on each side of the Z disc (aka Z line), comprising a region of the sarcomere where thin (actin) filaments are not overlapped by thick (myosin) filaments; the I band is isotropic to polarized light and contains actin, troponin, and tropomyosin; each sarcomere includes half of an I band at each end

Members (43):
Pdlim5, Ldb3, Des, Lmod2, Myl2, Bag3, Chd4, Cap2, Calr, Stac3, Hspb8, Casz1, Col13a1, Neb, Flnc, Bcar1, Cacna1s, Actn2, Smarcd3, Xirp1, Mtm1, Hey2, Mypn, Hdac2, Itpa,
Med30, Kalrn, Rangrf, R3hdml, Klhl31, Epg5, Gaa, Hspb7, Slc8a1, Klhl40, Ppp2r5c, Ryr1, Dst, Gmppa, Lmod3, Bin1, Anxa11, Dmpk

Exact source: MP:0030567
